Kinase: PDK4 (pyruvate dehydrogenase kinase 4)
Species: Homo sapiens
Database: KEA3, STRING.bind library
Content: physical partners from STRING

Interacting proteins (11):
DLAT, DLD, ESRRA, KCNH1, KCNH5, MAP3K4, PDHA1, PDHA2, PDHB, PPARGC1A, WDTC1
